# carnitine transmembrane transport

Organism: Danio rerio
Source: Gene Ontology annotations
Aspect: biological process
Evidence codes: IEA electronic annotation

The directed movement of carnitine across a membrane.

Genes annotated directly (1):
- slc22a5 (solute carrier family 22 member 5): involved in, IEA

Further genes annotated to more specific terms (1):
slc6a14

Identifier: GO:1902603
Parent terms: is a carnitine transport; is a transmembrane transport
Child terms with annotated genes: (R)-carnitine transmembrane transport (1)
